# MP_ABNORMAL_LUNG_CHOLESTEROL_LEVEL

Organism: Mus musculus
Source: MSigDB 2026.2.Mm, Mammalian Phenotype Ontology

aberrant amount in the lung of the principal sterol of vertebrates and the precursor of many steroids, including bile acids and steroid hormones; it is a component of the plasma membrane lipid bilayer and of plasma lipoproteins and can be found in all animal tissues

Members (8):
Abcg1, Adgrf5, Neu4, Tmem241, Npc1, Npc2, Dhcr7, Cyp27a1

Exact source: MP:0031630
